Weight Loss
Homo sapiens, Comparative Toxicogenomics Database

Identifier: MESH:D015431

Therapeutic target genes (20):
- ACE (angiotensin I converting enzyme): PMID 33007385
- AHR (aryl hydrocarbon receptor): PMID 34848246
- CNR2 (cannabinoid receptor 2): PMID 27611972, 30102254
- CSF2 (colony stimulating factor 2): PMID 38348709
- EPO (erythropoietin): PMID 8260696
- FST (follistatin): PMID 33034787
- GH1 (growth hormone 1): PMID 7711889
- GNRH1 (gonadotropin releasing hormone 1): PMID 24431404
- IGF2BP1 (insulin like growth factor 2 mRNA binding protein 1): PMID 38866309
- IL10 (interleukin 10): PMID 24314293, 27580383
- IL4 (interleukin 4): PMID 24314293
- INS1: PMID 29682576, 34352274
- LTF (lactotransferrin): PMID 24587916
- MT1: PMID 24163136
- NPPC (natriuretic peptide C): PMID 37352108
- OTUD7B (OTU deubiquitinase 7B): PMID 36639017
- SIRT1 (sirtuin 1): PMID 39719253
- SIRT4 (sirtuin 4): PMID 35134463
- TES (testin LIM domain protein): PMID 39237074
- YTHDC1 (YTH N6-methyladenosine RNA binding protein C1): PMID 40772592

Marker or mechanism genes (32):
- INS (insulin): PMID 22940631
- IFNA2 (interferon alpha 2): PMID 1670585
- CLN6 (CLN6 transmembrane ER protein): PMID 23789114
- ATG5 (autophagy related 5): PMID 26568842
- TLR4 (toll like receptor 4): PMID 31442584
- APC (APC regulator of Wnt signaling pathway): PMID 24431404, 35362542
- LIF (LIF interleukin 6 family cytokine): PMID 23291613
- LEP (leptin): PMID 27417254
- OXT (oxytocin/neurophysin I prepropeptide): PMID 18562099
- IL10 (interleukin 10): PMID 24314293, 27580383
- ACE2 (angiotensin converting enzyme 2): PMID 33007385
- CNR1 (cannabinoid receptor 1): PMID 31570772, 32365865
- ADIPOQ (adiponectin, C1Q and collagen domain containing): PMID 18230824
- CNR2 (cannabinoid receptor 2): PMID 27611972, 30102254
- TLR3 (toll like receptor 3): PMID 28726298
- HDAC3 (histone deacetylase 3): PMID 34973135
- REN2: PMID 27428043
- NPY (neuropeptide Y): PMID 25825358
- ATP7B (ATPase copper transporting beta): PMID 38761876
- MAPT (microtubule associated protein tau): PMID 24556215
- ATG7 (autophagy related 7): PMID 26568842
- SNCA (synuclein alpha): PMID 32278788
- ALPK1 (alpha kinase 1): PMID 27542954
- SOD1 (superoxide dismutase 1): PMID 24163136, 29434186
- TSC22D3 (TSC22 domain family member 3): PMID 22556341
- ADORA2A (adenosine A2a receptor): PMID 26526685
- CRH (corticotropin releasing hormone): PMID 8986836
- COL2A1 (collagen type II alpha 1 chain): PMID 26070417, 29908986
- INS2: PMID 29211853
- LRRK2 (leucine rich repeat kinase 2): PMID 31174552
- POMC (proopiomelanocortin): PMID 11193135, 1459535
- CD14 (CD14 molecule): PMID 28411859
